# protein dimerization activity (GO:0046983)

Organism: Rattus norvegicus
Source: miEAA, GO Annotations indirect mature

microRNAs (12):
- rno-miR-106b-5p
- rno-miR-124-3p
- rno-miR-17-5p
- rno-miR-182
- rno-miR-195-5p
- rno-miR-206-3p
- rno-miR-29a-3p
- rno-miR-29c-3p
- rno-miR-34a-5p
- rno-miR-499-5p
- rno-miR-96-5p
- rno-miR-98-5p
